abnormal subclavian artery morphology
Mus musculus, Mouse Genome Informatics, Mammalian Phenotype annotations of single-gene genotypes

any structural anomaly of the right or left subclavian arteries; the right subclavian artery normally extends from the brachiocephalic artery to the right side of the body and the left subclavian artery extends from the aortic arch to the left side of the body

Identifier: MP:0003395
Parent terms: is a abnormal systemic artery morphology
Child terms with annotated genes: abnormal right subclavian artery morphology (43); abnormal left subclavian artery morphology (23); abnormal subclavian artery origin (4)

Genes whose perturbation gives this phenotype (4):
- Chd7 (chromodomain helicase DNA binding protein 7): Chd7<Gt(XK403)Byg>/Chd7<+> PMID:19855134
- Eln (elastin): Eln<tm1Dyl>/Eln<tm1Dyl> PMID:9607766
- Mus81 (MUS81 structure-specific endonuclease subunit): Mus81<tm1Esse>/Mus81<+> PMID:17293478
- Ripply3 (ripply transcriptional repressor 3): Ripply3<tm1Sjt>/Ripply3<tm1Sjt> PMID:21177346

Further genes annotated to more specific terms (59):
- Rpgrip1l (Rpgrip1-like)
- b2b2966Clo
- Tcf7l2 (transcription factor 7 like 2, T cell specific, HMG box)
- Tulp4 (TUB like protein 4)
- Fbln1 (fibulin 1)
- Foxh1 (forkhead box H1)
- Ermp1 (endoplasmic reticulum metallopeptidase 1)
- b2b2588Clo
- Aldh1a2 (aldehyde dehydrogenase family 1, subfamily A2)
- Prmt7 (protein arginine N-methyltransferase 7)
- Qsox1 (quiescin Q6 sulfhydryl oxidase 1)
- Del(16Dgcr2-Hira)1Rak
- Edn1 (endothelin 1)
- Plxnd1 (plexin D1)
- Col4a2 (collagen, type IV, alpha 2)
- Pax9 (paired box 9)
- Nsun2 (NOL1/NOP2/Sun domain family member 2)
- Cfc1 (cryptic, EGF-CFC family member 1)
- Tgfb2 (transforming growth factor, beta 2)
- Chtop (chromatin target of PRMT1)
- Eya1 (EYA transcriptional coactivator and phosphatase 1)
- Mgrn1 (mahogunin, ring finger 1)
- Vangl2 (VANGL planar cell polarity 2)
- Amn (amnionless)
- b2b2739Clo
- Hoxa1 (homeobox A1)
- Vegfa (vascular endothelial growth factor A)
- Polb (polymerase (DNA directed), beta)
- H13 (histocompatibility 13)
- Rala (Ras like proto-oncogene A)
- Dhx35 (DEAH-box helicase 35)
- Chrd (chordin)
- Crkl (Crk like proto-oncogene, adaptor protein)
- Tfap2a (transcription factor AP-2, alpha)
- Rere (arginine glutamic acid dipeptide (RE) repeats)
- Pax3 (paired box 3)
- Ece1 (endothelin converting enzyme 1)
- Brd2 (bromodomain containing 2)
- Prdm1 (PR domain containing 1, with ZNF domain)
- Pdgfrb (platelet derived growth factor receptor, beta polypeptide)
- b2b2736Clo
- Fgf15 (fibroblast growth factor 15)
- b2b1249Clo
- Sec24b (SEC24 homolog B, COPII coat complex component)
- B9d2 (B9 protein domain 2)
- b2b2736.2Clo
- Dnah5 (dynein, axonemal, heavy chain 5)
- Ltap1 (lipid transport auxiliary protein 1)
- Dnah11 (dynein, axonemal, heavy chain 11)
- Cmip (c-Maf inducing protein)
- Lama5 (laminin, alpha 5)
- Myo9a (myosin IXa)
- b2b2821Clo
- Tbx1 (T-box 1)
- Kat6a (K(lysine) acetyltransferase 6A)
- Ednra (endothelin receptor type A)
- Gbx2 (gastrulation brain homeobox 2)
- Cited2 (Cbp/p300-interacting transactivator, with Glu/Asp-rich carboxy-terminal domain, 2)
- Morc2a (microrchidia 2A)
